Organism: Homo sapiens
Source: Harmonizome dataset DGIdb Drug Targets 2026
Set type: drug
Association: protein-drug associations by data aggregation and curation
Measurement: association by data aggregation

Genes (27):
- IL17RB (interleukin 17 receptor B)
- CHDH (choline dehydrogenase)
- GRIN3A (glutamate ionotropic receptor NMDA type subunit 3A)
- GRM5 (glutamate metabotropic receptor 5)
- GRIN3B (glutamate ionotropic receptor NMDA type subunit 3B)
- GRIN1 (glutamate ionotropic receptor NMDA type subunit 1)
- GRIN2D (glutamate ionotropic receptor NMDA type subunit 2D)
- GRIN2C (glutamate ionotropic receptor NMDA type subunit 2C)
- GRIN2A (glutamate ionotropic receptor NMDA type subunit 2A)
- GABRQ (gamma-aminobutyric acid type A receptor subunit theta)
- GRIN2B (glutamate ionotropic receptor NMDA type subunit 2B)
- GABRG1 (gamma-aminobutyric acid type A receptor subunit gamma1)
- GABRE (gamma-aminobutyric acid type A receptor subunit epsilon)
- GABRD (gamma-aminobutyric acid type A receptor subunit delta)
- GABRB3 (gamma-aminobutyric acid type A receptor subunit beta3)
- GABRB1 (gamma-aminobutyric acid type A receptor subunit beta1)
- GABRG2 (gamma-aminobutyric acid type A receptor subunit gamma2)
- GABRP (gamma-aminobutyric acid type A receptor subunit pi)
- GABRB2 (gamma-aminobutyric acid type A receptor subunit beta2)
- GABRG3 (gamma-aminobutyric acid type A receptor subunit gamma3)
- GABRA4 (gamma-aminobutyric acid type A receptor subunit alpha4)
- GABRA6 (gamma-aminobutyric acid type A receptor subunit alpha6)
- GABRA3 (gamma-aminobutyric acid type A receptor subunit alpha3)
- GABRA2 (gamma-aminobutyric acid type A receptor subunit alpha2)
- GABRA5 (gamma-aminobutyric acid type A receptor subunit alpha5)
- GABRA1 (gamma-aminobutyric acid type A receptor subunit alpha1)
- NFE2L2 (NFE2 like bZIP transcription factor 2)

Gene list: ACAMPROSATE CALCIUM
Link: https://dgidb.org/results?searchType=drug&searchTerms=ACAMPROSATE CALCIUM
